Organism: Mus musculus
Source: miEAA, miRBase Seed family mature

microRNAs (1):
mmu-miR-1966-5p

microRNA set: AGGGAGC
